# Agyria

Organism: Homo sapiens
Source: DisGeNET, all sources
Class: Congenital Abnormality

Score 0.3 or more (5):
PAFAH1B1 CTNNA2 LAMB1 NDE1 TMTC3

Score 0.1 to 0.3 (14):
- ZIC1 (Zic family zinc finger 1)
- TUBB2B (tubulin beta 2B class IIb)
- DCX (doublecortin)
- TUBA1A (tubulin alpha 1a)
- CDK5 (cyclin dependent kinase 5)
- DAG1 (dystroglycan 1)
- FKTN (fukutin)
- KIF2A (kinesin family member 2A)
- TUBG1 (tubulin gamma 1)
- LARGE1 (LARGE xylosyl- and glucuronyltransferase 1)
- POMT1 (protein O-mannosyltransferase 1)
- POMT2 (protein O-mannosyltransferase 2)
- FKRP (fukutin related protein)
- CRPPA (CDP-L-ribitol pyrophosphorylase A)

Score below 0.1, mostly text-mined (1):
- TUBA1B (tubulin alpha 1b)

UMLS: C1879312
